# copper chaperone activity

Organism: Dictyostelium discoideum
Source: Gene Ontology annotations
Aspect: molecular function
Evidence codes: IBA biological aspect of ancestor; IEA electronic annotation; ISS sequence or structural similarity

Directly binding to and delivering copper ions to a target protein.

Genes annotated directly (3):
- atox1 (copper transport protein): enables, ISS; IBA
- DDB_G0288831 (hypothetical protein): enables, IEA; IBA
- cox11 (cytochrome c oxidase assembly protein): enables, ISS

Further genes annotated to more specific terms (1):
ccs

Identifier: GO:0016531
Synonyms: copper carrier activity
Parent terms: is a metallochaperone activity
Child terms with annotated genes: superoxide dismutase copper chaperone activity (1)
